# megakaryocyte differentiation

Organism: Homo sapiens
Source: Gene Ontology annotations
Aspect: biological process
Evidence codes: IBA biological aspect of ancestor; IDA direct assay; IEA electronic annotation; IEP expression pattern; IMP mutant phenotype; ISS sequence or structural similarity; NAS non-traceable author statement

The process in which a myeloid precursor cell acquires specializes features of a megakaryocyte.

Genes annotated directly (13):
- BLVRB (biliverdin reductase B): involved in, IMP PMID:27207795; IEA
- CDKN2B (cyclin dependent kinase inhibitor 2B): involved in, IEP PMID:10812241
- GATA1 (GATA binding protein 1): involved in, IMP PMID:10700180
- IL11 (interleukin 11): involved in, NAS PMID:2145578; NAS PMID:37985757
- IL11RA (interleukin 11 receptor subunit alpha): involved in, NAS PMID:37985757
- IL6ST (interleukin 6 cytokine family signal transducer): involved in, NAS PMID:37985757
- MAF (MAF bZIP transcription factor): involved in, IMP PMID:25857263
- MPIG6B (megakaryocyte and platelet inhibitory receptor G6b): involved in, IMP PMID:27743390
- MXRA7 (matrix remodeling associated 7): involved in, IMP PMID:37546710
- TAL1 (TAL bHLH transcription factor 1, erythroid differentiation factor): involved in, IEP PMID:7678994
- THPO (thrombopoietin): involved in, IMP PMID:24085763; IMP PMID:29191945; IDA PMID:8202159
- UBA5 (ubiquitin like modifier activating enzyme 5): involved in, ISS; IEA
- ZFPM1 (zinc finger protein, FOG family member 1): involved in, ISS; IBA

Complexes and other annotated entities (1):
- Interleukin 11-mIL11RA-IL-6ST receptor-ligand complex: involved in, NAS PMID:37985757

Further genes annotated to more specific terms (11):
FLNA GP1BA GP1BB GP5 GP9 KIT MED1 PIP4K2A SH2B3 VPS33B ZNF385A

Identifier: GO:0030219
Synonyms: megakaryocyte cell differentiation
Parent terms: is a myeloid cell differentiation
Child terms with annotated genes: megakaryocyte development (13)
